Organism: Sus scrofa
Source: Gene Ontology annotations
Aspect: cellular component
Evidence codes: EXP inferred from experiment; IBA biological aspect of ancestor; IEA electronic annotation; ISS sequence or structural similarity

Genes annotated directly (7):
- B3GALNT1 (beta-1,3-N-acetylgalactosaminyltransferase 1): is active in, IBA | located in, ISS; IEA
- CLCN5 (chloride voltage-gated channel 5): located in, EXP PMID:10978325; IEA
- ERGIC1 (endoplasmic reticulum-golgi intermediate compartment 1): located in, IEA | is active in, IBA
- HPD (4-hydroxyphenylpyruvate dioxygenase): is active in, IBA | located in, IEA; ISS
- MGAT2 (alpha-1,6-mannosyl-glycoprotein 2-beta-N-acetylglucosaminyltransferase): is active in, IBA | located in, IEA; ISS
- SLC35A4 (solute carrier family 35 member A4): is active in, IBA | located in, IEA; ISS
- SLC35D2 (solute carrier family 35 member D2): is active in, IBA; IEA

Genes annotated directly: located in, IEA (308):
ARFGEF1, SH3GLB1, TMEM59L, CLN3, COPZ1, B4GAT1, STX12, KDELR2, GALNT2, ARCN1, WHAMM, ICA1, ARL3, OTOF, PLCE1, GALNT7, LOC100152566, RHBDF1, MR1, MGAT5B, GABARAPL2, B4GALNT2, GALNTL6, GOLGA2, FAIM2,
CHST12, CHST13, PI4K2B, GALNT3, LEPROT, STX6, GCC1, STX10, GRINA, PKMYT1, RAB12, TRAPPC4, IGF2R, GOLPH3L, LOC110255214, ZDHHC23, RFNG, UGCG, B4GALT6, CHST10, GALNT4, HS3ST2, ALDH7A1, B4GALT7, LOC102164641,
HS3ST3B1, GOLGA7B, RAB6B, MAPKAP1, CHST1, GAD2, SURF4, B4GALNT1, DOP1A, GALNT13, A4GALT, MYO18A, ST3GAL2, COG4, COG2, ST8SIA6, RNF24, PIKFYVE, MARCHF2, GALNT10, CHST4, SNAP29, YIPF1, GALNT12, LFNG,
SLC9A8, GAL3ST1, ZDHHC20, PXYLP1, ABCA7, FNDC3A, TNKS, LARGE1, DRD2, XYLT2, RAB40C, CD27, GOLT1A, PLD3, CAV3, YIPF6, GALNT18, PLD4, VTI1A, XYLT1, GCNT4, RASGRP1, LOC100522551, PI4KB, MAN2A1,
TMEM87A, CHST8, B4GALT3, INPP5E, HEPACAM2, TBC1D20, MFNG, LOC100524609, TMEM130, NAPEPLD, CHST11, COPA, COG6, CHST7, RXYLT1, ST6GALNAC3, ABCA5, PTGES2, ST3GAL5, ARFGEF2, COG8, GNPTAB, CSNK1D, CSNK1E, ST6GAL1,
ST6GALNAC6, TRAPPC3, CLSTN2, GALNT16, B4GALT2, GORASP2, ZDHHC19, SEC16B, ST6GALNAC4, GALNT6, DIPK2A, A0A286ZMY0, GOLT1B, ARMH3, YIPF2, LOC397380, TMEM167B, GALNT14, GOLGA1, RAB36, ST3GAL4, STX18, COPZ2, GBF1, PSEN1,
POFUT3, SCAMP3, COPE, TMEM87B, GFY, USP32, HS3ST3A1, SLC50A1, GNPNAT1, TRIM23, DHH, B3GALT5, UST, GORASP1, RNF125, COPB2, NRAS, CAMK1G, ARFGAP3, POFUT4, GLT8D1, ERGIC2, GLIPR2, NDST4, LYSMD3,
RAB43, IHH, FZD5, GPSM1, MTOR, SLC39A13, EBAG9, CHST2, GCNT1, OSBP, CLSTN3, TMEM167A, COG7, CORO7, SCOC, MGAT4A, CLSTN1, EMP2, ASAP1, SPPL2B, PLD1, ECE2, MGAT5, SPRING1, GALNT15,
YIPF5, SHH, MGAT1, ST3GAL6, BET1L, TPST1, PDCD10, HS3ST5, NMNAT2, ARFIP1, FAM20C, GPER1, ATL1, RAB26, SLC10A7, RHEB, YIPF4, HS2ST1, A0A287BBU6, DOP1B, GCNT3, MYMK, KDELR3, NDST3, MANEAL,
RAB11FIP5, NDFIP1, APOO, LARGE2, ST8SIA4, COG1, GALNT8, ST8SIA1, ST8SIA5, MARCHF4, USO1, WLS, SMPD3, ARHGAP21, KDELR1, PGAP2, HACE1, YIF1B, SLC35A3, CHST3, CHST15, GALNT11, ZDHHC9, ZDHHC3, GALNT17,
CHST14, MOSPD1, ZDHHC8, HAS2, OAS2, RHBDD2, CHST9, EGFR, GOLIM4, A0A287A169, GALNT9, RAB33B, GRM6, HS3ST6, TNKS2, SLC16A13, RAB11FIP3, RAB30, ST6GALNAC5, ST6GALNAC2, STX16, GALNT5, ENTPD4, SLC9D1, LPCAT2,
MGAT4C, QPCTL, PI4K2A, SREBF2, ST8SIA3, TRAF3IP3, CAV2, CSNK1A1, COG3, LRRK2, FAAH, TPST2, MARCHF9, PITPNB, ABCB6, YIPF7, GBA2, COG5, ARF4, GOLGA7, ABCA12, MMGT1, GALNT1, MALL, FKTN,
ABCA6, NDST2, AP3D1, A0A287AN73, DBNL, SEC16A, TMED9, ROCK1

Genes annotated directly: is active in, IBA | located in, IEA (55):
- ACBD3 (acyl-CoA binding domain containing 3)
- ACER2 (alkaline ceramidase 2)
- B3GALNT2 (beta-1,3-N-acetylgalactosaminyltransferase 2)
- B3GALT1 (beta-1,3-galactosyltransferase 1)
- B3GALT2 (beta-1,3-galactosyltransferase 2)
- B3GALT4 (beta-1,3-galactosyltransferase 4)
- B3GALT6 (beta-1,3-galactosyltransferase 6)
- B3GAT1 (beta-1,3-glucuronyltransferase 1)
- B3GAT2 (beta-1,3-glucuronyltransferase 2)
- B3GAT3 (beta-1,3-glucuronyltransferase 3)
- B3GNT2 (UDP-GlcNAc:betaGal beta-1,3-N-acetylglucosaminyltransferase 2)
- B3GNT3 (UDP-GlcNAc:betaGal beta-1,3-N-acetylglucosaminyltransferase 3)
- B3GNT4 (UDP-GlcNAc:betaGal beta-1,3-N-acetylglucosaminyltransferase 4)
- B3GNT5 (UDP-GlcNAc:betaGal beta-1,3-N-acetylglucosaminyltransferase 5)
- B3GNT6 (UDP-GlcNAc:betaGal beta-1,3-N-acetylglucosaminyltransferase 6)
- B3GNT7 (UDP-GlcNAc:betaGal beta-1,3-N-acetylglucosaminyltransferase 7)
- B3GNT8 (UDP-GlcNAc:betaGal beta-1,3-N-acetylglucosaminyltransferase 8)
- B3GNT9 (UDP-GlcNAc:betaGal beta-1,3-N-acetylglucosaminyltransferase 9)
- C7H6orf89 (chromosome 7 C6orf89 homolog)
- CASD1 (CAS1 domain containing 1)
- COPG1 (COPI coat complex subunit gamma 1)
- COPG2 (COPI coat complex subunit gamma 2)
- ERGIC3
- FKRP (fukutin related protein)
- FTCD (formimidoyltransferase cyclodeaminase)
- FURIN (furin, paired basic amino acid cleaving enzyme)
- GLG1
- GOLGA3 (golgin A3)
- GOLGA5 (golgin A5)
- GOSR1
- LMAN2 (lectin, mannose binding 2)
- LMAN2L (lectin, mannose binding 2 like)
- MAN1A1 (mannosidase alpha class 1A member 1)
- MAN1A2 (mannosidase alpha class 1A member 2)
- MAN1C1 (mannosidase alpha class 1C member 1)
- MAN2A2 (mannosidase alpha class 2A member 2)
- MYMX (myomixer, myoblast fusion factor)
- NAA60 (N-alpha-acetyltransferase 60, NatF catalytic subunit)
- PCSK7 (proprotein convertase subtilisin/kexin type 7)
- PGAP3 (post-GPI attachment to proteins phospholipase 3)
- PGAP4 (post-GPI attachment to proteins GalNAc transferase 4)
- POMGNT1 (protein O-linked mannose N-acetylglucosaminyltransferase 1 (beta 1,2-))
- RAB2B (RAB2B, member RAS oncogene family)
- SGMS1 (sphingomyelin synthase 1)
- SGMS2 (sphingomyelin synthase 2)
- SLC35A1 (solute carrier family 35 member A1)
- SLC35A2 (solute carrier family 35 member A2)
- SLC71A1 (solute carrier family 71 member 1)
- STX5 (syntaxin 5)
- SYS1
- UBIAD1 (UbiA prenyltransferase domain containing 1)
- VPS45 (vacuolar protein sorting 45 homolog)
- YIF1A
- ZDHHC13 (zinc finger DHHC-type palmitoyltransferase 13)
- ZDHHC17 (zinc finger DHHC-type palmitoyltransferase 17)

Genes annotated directly: is active in, IBA (27):
ATP2C1, ATP2C2, BLZF1, HUWE1, IFT27, LDLRAD4, LMAN1, LMAN1L, PCSK4, Q15B89, RGP1, RNF121, SAMD8, SH3BP5, SLC35B1, SLC35B4, SLC35D1, SLC35D3, SLC35E1, SLC35E2, SLC35E3, SLC35E4, SRGN, TEX261, TMEM181,
TVP23A, UNC50

Genes annotated directly: located in, IEA; ISS (7):
- CAV1 (caveolin 1)
- ITM2B
- LYSET (lysosomal enzyme trafficking factor)
- PSEN2 (presenilin 2)
- SCAP (SREBF chaperone)
- SREBF1 (sterol regulatory element binding transcription factor 1)
- TNFRSF1A (TNF receptor superfamily member 1A)

Genes annotated directly: is active in, IEA | located in, IEA (5):
SLC35C1 CHPT1 UXS1 ARFGAP2 MBTPS1

Genes annotated directly: is active in, IEA (6):
SLC26A9, SLC30A5, SLC2A1, SLC35G6, GBP5, PAQR3

Genes annotated directly: is active in, IBA; IEA | located in, IEA (4):
SLC35A5 MANEA ST6GALNAC1 SLC35B2

Genes annotated directly: located in, ISS; IEA (8):
ADAM10, COPB1, GCNT7, RAB11A, RAB14, STING1, TMCO1, TMEM59

Further genes annotated to more specific terms (2):
- CFP (complement factor properdin)
- HID1 (HID1 domain containing)

GO term: Golgi membrane
The lipid bilayer surrounding any of the compartments of the Golgi apparatus.
Identifier: GO:0000139
Synonyms: Golgi apparatus membrane
Parent terms: is a bounding membrane of organelle; part of Golgi apparatus
Child terms with annotated genes: cytoplasmic side of Golgi membrane (2)
